Phenotype: Food intolerance
Species: Homo sapiens
Database: Human Phenotype Ontology gene annotations
Description: A detrimental reaction to a food, beverage, food additive, or compound found in foods that produces symptoms in one or more body organs and systems that is not mediated by an immune reaction.
Identifier: HP:0012537
Synonyms: Non-allergic food hypersensitivity
Parent terms: is a Abnormal homeostasis
Child terms with annotated genes: Intolerance to protein (2)

Genes with this phenotype in their diseases (8):
- ALG3 (ALG3 alpha-1,3- mannosyltransferase): ALG3-congenital disorder of glycosylation (OMIM:601110)
- ASXL1 (ASXL transcriptional regulator 1): Bohring-Opitz syndrome (ORPHA:97297, frequent)
- COG8 (component of oligomeric golgi complex 8): COG8-CDG (ORPHA:95428, frequent)
- ELN (elastin): Williams-Beuren syndrome (OMIM:194050)
- FBXO22 (F-box protein 22): Tayoun-Maawali syndrome (OMIM:621184, 2/15)
- GALT (galactose-1-phosphate uridylyltransferase): Classic galactosemia (ORPHA:79239, frequent)
- MLXIPL (MLX interacting protein like): Williams-Beuren syndrome (OMIM:194050)
- UNC45A (unc-45 myosin chaperone A): osteootohepatoenteric syndrome (OMIM:619377, 1/4)

Further genes annotated to more specific terms (2):
CLMP, SRCAP
